generation of catalytic spliceosome for second transesterification step
Aspergillus nidulans FGSC A4, Gene Ontology annotations

Conformational rearrangement of the spliceosomal complex containing the RNA products from the 1st step of splicing to form the catalytic site for the second step of splicing.

Identifier: GO:0000350
Synonyms: formation of catalytic spliceosome for second transesterification step
Parent terms: is a protein-RNA complex assembly; part of spliceosomal conformational changes to generate catalytic conformation
Aspect: biological process
Evidence codes: IBA biological aspect of ancestor; IEA electronic annotation

Genes annotated directly (4):
- ANIA_08001 (mRNA splicing protein YJU2): involved in, IEA
- ANIA_00632 (mRNA splicing protein PRP18): involved in, IBA
- ANIA_04721 (putative RNA helicase-like splicing factor (HRH1)): involved in, IEA
- isy1: involved in, IBA; IEA
